GO term: positive regulation of macrophage migration
Species: Macaca mulatta
Database: Gene Ontology annotations
Description: Any process that activates or increases the frequency, rate or extent of macrophage migration.
Identifier: GO:1905523
Synonyms: up regulation of macrophage migration; up-regulation of macrophage migration; upregulation of macrophage migration
Parent terms: is a positive regulation of mononuclear cell migration; is a regulation of macrophage migration
Regulates: positively regulates macrophage migration
Child terms with annotated genes: positive regulation of macrophage chemotaxis (14); positive regulation of microglial cell migration (3)
Aspect: biological process
Evidence codes: IEA electronic annotation

Genes annotated directly (2):
- CSF1 (colony stimulating factor 1): involved in, IEA
- MMP14 (matrix metallopeptidase 14): involved in, IEA

Further genes annotated to more specific terms (15):
CX3CL1, MDK, MSTN, CXCL17, AKIRIN1, TRPV4, MAPK3, TREM2, CCL5, MAPK1, TNFSF18, RARRES2, CMKLR1, C3AR1, C5AR1
